regulation of cytoplasmic translational fidelity
Candidozyma auris, Gene Ontology annotations

Any process that modulates the ability of the cytoplasmic translational apparatus to interpret the genetic code.

Identifier: GO:0140018
Parent terms: is a regulation of translational fidelity; is a regulation of cytoplasmic translational elongation
Aspect: biological process
Evidence codes: IEA electronic annotation

Genes annotated directly: acts upstream of or within, IEA (4):
- B9J08_005220
- B9J08_001912
- B9J08_003018
- B9J08_003745
